cortical renal glomerulopathies
Mus musculus (genes given as human orthologs), Harmonizome dataset MPO Gene-Phenotype Associations

any disease of the capillary plexus in the kidney cortex (Mammalian Phenotype Ontology, MP_0000523)

Link: http://www.informatics.jax.org/searches/Phat.cgi?id=MP:0000523
Set type: phenotype
Association: gene-phenotype associations from phenotyping studies of knockout mice
Measurement: association by various assays depending on phenotype

Genes (129):
BCL2L11, RRM2B, SIRT1, COL4A3, TNIP1, PRDX6, GAS6, TAL1, MPV17, LYN, DNASE1, TLR8, RELB, CD151, POLB, COL4A5, CD1D, SCARF1, TNFRSF13B, PRKDC, ITGA1, TREX1, FAS, ESR1, MTA2,
PDCD1, MARK2, HPRT1, CCR1, MGAT2, CFH, C1QA, LEPR, CLU, RC3H1, TRPV1, NOS3, REN, GNB1L, TK1, IL12RB2, SCTR, CRIM1, GADD45B, ASH1L, ARHGDIA, MYH9, CD2AP, WAS, TRAF3IP2,
GNE, DKC1, MTUS1, FCGR2B, E2F2, NFE2L2, LEP, PTGS2, HMOX1, PLCG2, UNC93B1, SPTB, MET, TNS2, CDKN1C, PDSS2, CDKN2C, IFNG, C3, LCAT, GADD45A, C1GALT1, PIK3C2A, MTSS1, CORO1A,
CCNI, ABCA1, APCS, MAN2A1, TNS1, SERPINE1, RASSF5, ANK1, SOCS1, HR, TOP3B, C4A, GRM1, RO60, F2RL1, PGM3, MYO1E, DTX1, TUSC2, PKN1, WT1, COL4A4, TANK, RET, BCL2,
LAMB2, GPX7, SCGB1A1, SPTA1, GLIS2, PRKCD, LAT, CD72, CEBPB, PTPRC, NPHS2, PDGFRB, PTPN22, CDKN1A, INS, FASLG, SYK, VEGFA, FRAS1, ACTN4, CHD2, RPL22, RASGRP1, GOLM1, SIAE,
IKZF3, ADM, PDGFB, GSTK1
